# FU97

Organism: Homo sapiens
Source: Harmonizome dataset Klijn et al., Nat. Biotechnol., 2015 Cell Line Gene Expression Profiles
Set type: cell line
Association: gene-cell line associations by differential expression of gene across cell lines
Measurement: gene expression by RNA-seq

High expression (1278):
FAM151A, FZD5, NRGN, COL2A1, SERPINF2, PLCXD1, SOAT2, SEPHS2, KLB, YPEL2, RP2, ANAPC4, UBE4B, TMEM86B, JAG1, UBIAD1, PRKACA, CLCN6, TLCD3A, ALPK3, PEX14, LZIC, CMTM8, FBXO6, NAGPA-AS1,
APOE, TBL1X, LPAR2, CNEP1R1, MYLK3, CD276, SPSB1, IGF2BP1, MMP15, GDF1, SRM, WDR59, RPS6KA3, BIN1, APOM, ZNRF1, GLDC, SERPINF1, MID1IP1, OAF, TTYH1, SNORD17, PROZ, EMC8, HPX,
ETV2, KIAA2013, FURIN, RHOU, CTNNBIP1, ACVR1B, AGMAT, PRPF8, PLOD1, CERS1, SLC39A14, NMNAT1, NR6A1, WDR81, FZD7, TIMM22, PGRMC1, NAGPA, PSMB6, ST3GAL2, FXN, MFN2, TM2D3, EXOSC10, ZBED1,
FTCD, SAMD1, TSSK6, OCEL1, ABCD3, LTB, NAA60, NPPA-AS1, DET1, SULT1A2, AP1G1, SPNS1, C1orf174, FUCA2, SERPINH1, SEMA3G, KPTN, GYG2, ZNF444, BRICD5, TSPAN18, NR2F6, TCEAL9, APOC1, IL17RB,
PITPNA-AS1, VTN, GLTPD2, MCCC2, DHRSX, HYAL2, CALR, KIF1C, SLC25A33, TPST2, SHBG, AFG2B, SCART1, TIAM2, MORF4L1, PRDX4, SYS1, AARS1, PCSK6, NECTIN2, MAD2L2, RILP, VPS53, ZNF764, MTOR,
PITPNA, CLSTN3, STRADB, AMHR2, COLEC11, CRK, MROH8, AOC3, POLR2C, LPCAT3, SMYD4, LRP6, BORCS7-ASMT, SEMA4G, REX1BD, FLVCR1, PUDP, SEPTIN11, CD99, SLC43A2, SLC26A1, RBP5, NFE2L1, ICMT, RABEP1,
PET117, TAF4, RPA1, SIAE, TM9SF4, NDUFB7, HYAL1, BAMBI, FRAT1, AS3MT, CHKA, UPB1, RNF216P1, SMIM7, CEBPA, IL27RA, MIIP, ZNF787, POGLUT2, NOMO2, ZFPM1, ENTPD5, TMEM181, AKAP8, ZBTB46,
CLU, MBNL3, TMEM201, SMC3, TCF7L1, EIF5A2, TSC22D1-AS1, NOMO1, TYRO3, ACAT2, ABCC6, NDUFAB1, ATP7B, SEPSECS-DT, VWCE, TSPAN9, BABAM1, SLC25A18, TJP2, PPP2R1B, ANO6, FNDC3B, LOC100129518, PHF13, DAG1,
B4GALT1, BEX3, PSPH, NPAS1, MLYCD, PI4KAP2, ATXN1L, NSMCE4A, GRTP1, KDELR1, PDZK1, DNAH10, SURF4, C3, PDE8A, XKR8, MCCD1, FZD4, RFX1, HIC2, ITPKA, CREB3L2, RMRP, RNU2-2, KLHL13,
RNU2-1, USP10, INPP5A, RN7SK, SLC35A2, ADCY9, BRD4, RAB43, SMG8, MCC, SMARCA1, GEMIN8P4, DDX19A, THBS4, DYNLT3, INHBE, NOMO3, GRK5, CENPS-CORT, ZNF594, RND1, NKD2, MIR4749, EXOSC6, SIX5,
SCARNA10, PHETA1, STAR, NPC1L1, AMT, QPCTL, TMPRSS6, ABCA1, SMAD6, UBFD1, GLUD2, GLYCTK, ARMC6, TEAD4, BCAR1, ZNF44, HMGCR, PRMT2IP, LEAP2, HHEX, ACSL4, ITM2B, CPD, IDI2-AS1, TMEM41A,
CENPS, CALD1, ADCY10, TMEM161A, ZNF281, IDH1, FGFR3, B3GNT1, LDHAL6A, DHRS3, AGBL3, IQGAP2, LGALSL, TGFBR3, LOC100294033, CKLF, MPZ, GDPD1, ISOC2, ZNF689, FGFR4, ATP13A3, NDUFB11, PCTP, RPN2,
KLHL15, SIRAL2, CKLF-CMTM1, TFR2, MPV17L2, TMEM97, NUP43, PLBD1, GXYLT1, SPAG8, CCDC102A, ACTA1, FBXO44, ZSCAN5A, TCEAL8, ZFX, DDA1, GALR2, COPE, TMEM160, DUSP5, UTRN, SLC35H1, MIR4701, SDF4,
LOC439994, CTPS2, NAE1, MED4, P4HB, SELENOS, ASPNAT, SLC25A20, SCARNA2, C2orf72, KLF3-AS1, RBPMS, ALDH6A1, RPPH1, MIR639, WIZ, VAC14, LOC344967, VWA1, SULT1A1, HACL2, PI4KAP1, ACOT7, TMT1A, ZNF792,
VAC14-AS1, CCR10, NPTN, TMEM200B, RAB5IF, PLD1, RAB4A, LCTL, MMD, H6PD, TMEM165, TTN, CHERP, NPB, RELL1, LOC389906, MAP4K3, UBOX5, RREB1, MRS2, FBXO2, PHGDH, SGTB, ZNF160, LOC284009,
C19orf44, CYP3A7, UNC5CL, RAB8A, ALG12, SEC13, CC2D2B, CLSTN1, PPP5D1P, ESAM, MORC2-AS1, PIGU, VMO1, NME4, GLG1, ASIP, LYRM1, THUMPD3-AS1, ADCY5, HPD, ARID3A, MAPRE1, DGAT2, SLC2A9, MVD,
PKLR, HSD11B2, JCAD, TMPPE, TCAF1, CFAP221, CENPBD1P, SDC4, SEC24A, FOXRED2, NUTF2, ZSCAN2, POR, TCF7L2, SLC45A4, GNB4, LRFN1, EMC6, CHRNE, PARP11, NR2C2AP, WTIP, GANAB, CKAP4, ARID3B,
PHYH, DEF8, ZCCHC4, ATE1OSP, TNIK, HS6ST1, MED11, SAMHD1, GGCX, MBTPS1, MST1, EMID1, NUCB1, QPRT, CERS2, MFGE8, PTP4A1, XYLB, MESD, PRR5, AKAP1, LRIG3, STAB1, SEPHS1, MTSS2,
SIK3, LPP, SAT2, SH3TC1, SULF2, GEMIN4, MMP11, IDE, AMOT, SMCO4, PGLS, KIF1B, ATP6V0A2, KREMEN2, KDM8, CHST3, KPNA3, BRD7, LRRC61, SOCS1, CFAP20, ZMYND8, CDR2, STAT1, STT3A,
RTN2, FASTKD3, TGIF2-RAB5IF, BMPR1A, PPP2CB, ACSF2, LCAT, KAT14, ATE1, MAGI1, SLC23A2, PELP1, LNX2, SMIM20, PTGDR2, CLN3, SEC63, ZNF768, MLF2, UNC119, FASTKD5, USP27X-DT, LOC100093631, GNG5, GTPBP3,
GALT, OCLN, SHROOM2, ALDH18A1, PCYT2, USP9X, LOC100507547, CCDC127, ZFPL1, GOSR2, MAPK6, KDM6A, NPR2, GLUL, RNF122, HSD17B7, ZNF442, GCSH, ZNF710, ECE2, ZNF771, H2AC12, PC, ZNF136, GTF3C1,
UROD, CDC42EP1, CYP51A1-AS1, SKP2, PON2, SEC23A, ALG3, MIR4641, ANG, SUSD2, TGIF2, PUS10, DNAJB11, ZFHX3, DNAJC22, MRPL43, SLC39A5, LRCH1, FLVCR1-DT, PRDX3, FAM32A, HIBCH, ZNF329, PCYOX1, BMP2K,
IL32, HERPUD1, VPS35, DNAJC16, C6orf120, PLA2G15, LRRC59, ADPGK-AS1, MAP3K1, AMD1, HAPLN3, RNA28S5, ACTR3C, PLIN2, RNF24, UBE2G1, OPA3, HYAL3, GGT1, GINS1, BRD9, BCL7C, MPZL1, TRIM24, LAMB1,
IGF2R, SLC43A1, DPH1, PPT2, ITFG1, CCDC124, GPAM, AGTRAP, ZNF408, EBPL, ADCY6, SEMA6C, H1-4, TECR, ORC6, FBLN1, TPM3P9, ENAH, RSPRY1, EIF1B, M1AP, LOC100129361, LOC100506023, C19orf53, NUP93,
NUTM2A-AS1, DHCR24, GREB1L, CRTC1, EFNB1, AHCY, YTHDF1, LCMT1, SCAP, OTULINL, FES, C8G, B4GALT6, EBP, CCNQ, EPHB4, UBQLN4, HAUS8, WFIKKN1, TBX1, ZNF777, EPHX1, SNTB1, GABPB1, PLLP,
TWF1, IDH2, CRYZ, MAP7D2, ATP6AP2, USP27X, PSMD7, TBX10, ZNF319, THAP3, ABHD12, NT5DC2, KLHL25, RAE1, MYORG, PTPRH, TCEA3, ETFA, BLTP3B, H4C3, TMEM242, MPHOSPH6, PGD, ZSCAN5B, APOBEC2,
PLXNB1, NCOA4, RPN1, GP1BA, NDUFC2, TPM4, MIR3615, DOCK4, DPM1, PIGA, AFDN, PRMT7, PABPC4, FADS1, LOC642852, TMED5, LRRC75B, H3C2, MPZL3, OGFOD1, EME1, TSPYL2, RNF167, CHRD, CMTM1,
MEIOB, FKBP11, A1BG, IL11RA, TMEM135, TKTL1, TMEM9, NUP88, BORCS8, GLMP, DANCR, MINK1, FOXP4, MYPOP, SNHG17, UQCRFS1, CLDN1, FOXO1, SNORA73B, ARL1, TUBD1, PMF1, FLYWCH2, PVR, PLPP3,
ZNF440, MORC2, UBOX5-AS1, CMPK1, B4GALT4, MED14, DNMT3B, LRCH3, PRDX6, WNK1, DPY19L3, FOXO4, ADORA2A, LOC100288846, SLC7A5P1, LSS, DDAH2, NACC1, WASH7P, DHCR7, C1S, MSI1, LOC729162, ZNF592, TBCCD1,
STAU1, LOC100288162, MIR762, ZNF200, GOLT1B, LOC100293704, FUNDC1, CAMTA1, TENT4B, UBE2M, PDIA5, WFS1, NUAK1, LOC654342, CD24, SYNGR3, DPH3, LOC401068, USP6, RCN2, FOXD2, ESPN, LOC653739, C5, PLEKHM3,
TMEM115, MTA3, TNFRSF10B, TMEM230, FTL, MYBPC3, JADE3, CATSPERH, IDI1, DIP2B, IP6K1, RNASE4, NSDHL, LINC01134, FRAT2, TXNL4B, APLP2, MSRB1, TMEM52, SLC35E1, HSPA12B, PIK3AP1, PCDHB13, ARFGEF2, PLCD1,
MPST, PARL, GAL3ST3, CDIPTOSP, MTG2, SLC9A3-OT1, NFATC3, ATRN, TRPV4, FRAS1, EMILIN3, CEACAM1, KLF3, GOLGA7B, NDUFAF6, LOC100287944, UNC5B, ABCA17P, ZNF799, SDHA, OVCA2, SOWAHD, TMEM170A, FABP3, CDIP1,
DCAF15, KXD1, SLC7A2, TRPV1, INSR, IFNAR2, ANXA4, PDSS2, SNORD86, CAPN7, PTP4A3, CCNJ, SIK2, CSE1L, SKIDA1, VWA7, LRPAP1, RRBP1, LOC145837, MUC3A, NPHP3-AS1, TRIP13, PTOV1, SAE1, SEC16B,
PMF1-BGLAP, MYO7A, CCNB3, RNF166, ARL2BP, KBTBD7, FAM107B, IKBKE, TP53TG5, SSBP3, SNAI1, TMEM8B, IST1, LRP4-AS1, NEDD4L, NPEPL1, THEM4, KYAT3, ANKRD46, RAB3IL1, HS2ST1, SLC35D2, CD164, MIR1825, RERE,
TLDC2, IGSF3, C2, SPHK2, RNF4, ZFP64, SPATA2, DHODH, FKRP, DDX3X, SPAG7, SLC48A1, MED26, AP1M1, SCD, PSTK, ASPHD1, PECR, PDGFA, WNK4, RAB17, LYRM4, ZDHHC9, NDUFC2-KCTD14, TEAD2,
CYP51A1, KIAA0232, ONECUT2, EPB41L1, MIR611, KLHL5, COX4I1, FARP1, WWC2, SNRPA1, RRAGB, GPLD1, ADI1, ABCA11P, FAM20A, SNORA73A, RC3H1, PDXDC2P, HACD3, DBIL5P, SNX5, JUND, TMEM208, CRY2, SOAT1,
ZNF837, TANGO6, KARS1, PGM3, MAP1LC3B2, COL18A1, POFUT2, ZNF761, EPS15L1, IL6ST, ICMT-DT, ACOT11, INCA1, DDB1, PRH1-PRR4, SC5D, PPP4C, LACTB, HMGCS1, CDC25A, RTN4IP1, DUSP3, SAC3D1, ATP11A, ABHD8,
SLC12A7, CA14, MIR22, LOC100507577, ASL, PLEKHB1, DPH6, N4BP2, TRIM28, PARK7, HSD17B10, AKAP8L, BCL6, ZFR2, C8orf58, LRP4, USB1, CHFR, AMFR, ATP13A1, RNF32-DT, CDC23, ZDHHC14, BRAF, AGFG2,
TMEM219, CUL2, ATL2, F11R, IPO5P1, CGNL1, BTD, ICAM1, DDX49, DNAJB9, PROB1, IL4R, GLOD4, GPER1, MUC3B, PXMP4, SLC22A23, NDUFS6, H4C5, GSTM1, CTBP1-DT, SLC25A42, TET1, PLCXD2, SPOCK2,
LOC100289098, ADPGK, SUB1, MKKS, MARCHF8, ID1, DFFA, TEX19, CCDC126, PCMT1, COLGALT1, CHDH, DAGLA, VKORC1L1, ACADSB, YARS2, MIR3620, SLC38A7, ALDH2, POLR3E, SCARA3, PANK1, SSC4D, CSNK2A1, CNOT1,
STKLD1, SIAH1, GAMT, SLC2A4RG, IFT20, AMN, MICB, REEP6, ALDH3A2, SIRPA, SLC35G1, PLD3, MPC1, VPS37C, PANK3, TAF6L, PRMT1, EARS2, PAOX, CEP43, PPT2-EGFL8, MRPL55, PFN1, CEP104, EIF1AX,
MLLT10, ID2, AMIGO3, SAYSD1, ADRM1, CD302, CREM, STK40, ADD3-AS1, TMEM167B, CHEK2, MYL9, NOL9, NMB, STIMATE-MUSTN1, ABHD6, DDI2, SSR1, ROMO1, LRP3, BBS2, FLJ13224, SCIMP, SPHAR, TMBIM6,
NDUFA9, SELENOH, CHAD, ZNF134, GTF3C6, EIF2S3, ACVR2B-AS1, SCARF1, CCZ1, PDIA3, SCARF2, LOC341056, BBOF1, COMMD7, SQLE, EEF1AKMT1, LOC646778, TRIR, SPON2, CTSV, ABCC11, CARD10, CYREN, FGD1, SIN3B,
SCUBE3, MX2, NOS1AP, H2BC6, DCTPP1, BCL7A, SFMBT1, SGF29, SHF, LOC100507554, IQSEC1, DRC2, LARP4, LRRC8D, AFMID, COIL, B3GNT7, MIR1291, EFNA1, ZNF443, MRM3, ZNF69, LARGE1, SELENOM, USO1,
YWHAE, NRAS, CEP72, SEMA6A, ORMDL3, PSMA7, HACD2, UQCC5, MST1P2, KDM5C, MTMR10, FAM114A1, NFKBIE, PIGZ, ZNF697, TNNC1, ZNF232, MFSD8, RPL13P5, CCDC22, BRME1, GFER, MRPL34, CARMIL1, NUDT21,
MSI2, RSPH4A, GATAD2A, CTDSPL, IL13RA1, CCDC71, IKBKE-AS1, FRS2, USP6NL, KIN, SCMH1, USP46, ZNF101, TNFSF4, ENTPD7, MVB12B, C2CD2, SLC29A2, H3P6, MAN2A2, SERPINB9, HDAC6, SYT12, RWDD1, RRN3P3,
UBE2MP1, LSM4, PKDREJ, SLC2A13, SEMA6B, LINC01431, SLC7A7, SMG1P1, PRKAA1, SEZ6L2, TCFL5, KDELR2, PBXIP1, CA5BP1, MDK, OSBPL2, POLR3B, CCDC163, PWP1, SENP5, NHERF1, PLEKHA5, SVBP, MAGOHB, NPIPB4,
CACFD1, TMEM258, PEDS1, DCAF6, VAPB, ITGA5, SUSD1, ZNF468, SCAMP5, MAOA, KLHDC8B, GLB1, ZNF28, SDHAF2, ZNF749, KCNQ4, MGAT3, LATS2, NMD3, PLEKHA8P1, ALAS1, CLPTM1, GDPD5, PHLPP2, RIC8B,
ABCD1, XPO7, DNALI1, TBC1D20, PARD3, CASP10, ERLIN1, ADORA2A-AS1, HGD, FBLIM1, DNMT3A, ZNF813, TMEM120A, POTEKP, CTNS, ZMYM3, CXADR, PFKFB3, ZC3H18, LOC100291105, NEO1, ALG14, CYB5R3, ETNK2, ENO1,
CBS, BLOC1S5-TXNDC5, LINC00652, P3H3, DOLPP1, ZNF564, TFB2M, RPH3AL, ARMC2, SGMS1, MIR1915HG, CLPTM1L, LRP5, TXNDC5, QDPR, SYP, DNM1L, DYNLRB1, ETV3L, ZNF506, MRPS35, MIR22HG, SUMO3, TPTE2P5, UBE2Q2,
SMG1P5, MCRIP2, AHCTF1, MALSU1, LZTS3, B3GLCT, UPF1, SNF8, KIF21A, ALG11, CFDP1, APH1B, ZNF668, EIF2AK3, DNAJC25, SORBS3, DRAM2, P2RX6, POP7, MRGBP, EIF2S2, UBA52, TMEM117, LPGAT1, ALDH16A1,
AKT1S1, LOC100130027, TMEM140

Low expression (334):
NCOR2, ZNF664, CCDC92, HMGN4, SLC25A12, SLC39A10, TSHZ1, MLLT6, FOXK2, USP38, INO80B, SMIM29, TTC19, PTGR3, ABRACL, UBXN6, INO80B-WBP1, ZBED5, ACP2, DUT, FN3KRP, GABPB2, TBCD, STK39, LOC100132352,
MDP1, TCEANC2, PPP3CA, CYBC1, SPRED3, PPP3CA-DT, C2orf81, DLGAP1-AS1, PCNX2, SLC2A1-DT, ARHGAP10, POLH, FGF7P3, TBC1D4, MAP3K5, MAP2K4, HMG20B, MCUB, SNX1, TMEM185A, SUV39H1, HK2, IGIP, MPRIP, ANKRD13B,
PURA, IL12RB2, BAZ1A, LOC554249, HECA, LIN7C, ALPK1, CTSO, SRSF8, DLGAP1-AS2, RPS10P7, ZSWIM6, FAS, GTPBP2, STAMBPL1, ACTA2, KRI1, FLCN, SYF2, SMARCC2, ZNF653, LOC100506606, DNAI4, EIF4G3, GLIDR,
KLF12, WASHC3, RLIM, DNAH7, PTCHD3P1, BOC, ZNF654, ALKBH5, CEP97, FASTKD1, TOM1L2, NBDY, ASPHD2, WDR76, MIRLET7BHG, CDK6, CCP110, MBNL1, MIR3064, PRPS2, PSD3, MGC72080, MTR, ABCA15P, ARL4A,
TTF1, TMTC2, SERPINB8, CEP44, FZR1, ABHD11, CCDC71L, SYCP2, AGGF1, PCGF1, TRIM4, MED1, MEIS2, PPP1R3D, KLF7, ISY1, PTPRG-AS1, SMKR1, CDC42EP3, ZSCAN9, FOXH1, CPEB2, MDH1, CCDC14, SMARCA2,
TINCR, EHBP1L1, XRRA1, E2F5, FLII, PEX6, SLC35F2, TRAK1, SMCR8, RABL6, CEP126, BAZ2B, FHDC1, STK17B, MAX, SMURF2, ITPRID2, USP54, DDX5, LOC283588, LRRCC1, ITPRIP, CNTROB, LOC646903, MTX2,
LOC642236, NEU1, CSRP1, EFHC1, CD55, NIN, TGIF1, MIEF2, MAP3K21, SOCS2, CHD3, DNAH5, CA13, DRG2, ARL6IP5, SLC39A8, TET2, MICOS13, PFKP, ALCAM, CSNK1G1, GALNT7, NARF, MAST4, MCF2L2,
LURAP1L, MRPL35, COPS3, PLP2, KCNMB4, WDR54, PTPN13, SLC18B1, RAB20, GPRIN1, CEP95, BBX, SAV1, PCDH12, ABCA12, MACIR, MLLT1, CALCOCO1, LRRC58, BCO2, CSGALNACT1, PLSCR3, MYH11, SNX16, INSIG2,
ARL13A, TOP3A, KITLG, MT-TC, SERBP1, CNTLN, NCDN, EOLA1-DT, CAMK1D, NT5M, ZNF462, STK38, CD47, ATG4D, FKBP15, KIFC2, CFAP36, FBXO28, CBX6, CCDC112, WASHC5, BDNF-AS, ETAA1, NCOR1, TENT5A,
LAMA2, EMC9, NMRK1, SNHG29, EFNA5, MT-TY, DEMA1, CDC37, PTPRB, GFOD1, CFAP96, AKAP6, CBR4, NAPG, LOC285819, PPIP5K1, ATXN7L1, PDP1, AMMECR1, CYTH1, INPP4B, POGK, CCDC93, KCTD18, CBR3-AS1,
DCTN3, THTPA, BDNF, UCN, L3MBTL3, IKBKB, ADPRS, BRWD3, MIS18BP1, TSG101, SDHAF3, GCNT1, LMLN, TREX1, SSH2, TRIB2, RNF169, DENND6A, IDS, GLCCI1, FANK1, KLF4, TMEM65, LINC-PINT, ZWINT,
HAT1, C4orf36, TCEAL1, GID4, IGF1R, WLS, DDHD1, ZNF396, MBNL1-AS1, COASY, NT5C3A, SLC30A4, ARID5B, NEURL4, RALGDS, HMGN5, TRPS1, CFAP58, MBOAT1, LOC283788, WDR45B, NAT9, P4HTM, UBA3, PLCL2,
LTA4H, MALINC1, HDDC2, ASB6, DRP2, FBXO8, DLX2, FRMD5, SPRED1, WBP1, ASB3, AGAP2-AS1, LRRC75A, PLSCR1, SLC9A1, NDC80, ITPKB, SNX13, PGM2L1, STAG1, RPS6KA5, CLHC1, DND1, ZFP91, CTR9,
TRIM7, TEP1, LOC100507131, PTPRG, FIBP, MYH15, PSMC3IP, IFT43, PAK1
